Cell type: Regulatory T (Treg) cell, Spleen
Species: Homo sapiens
Database: CellMarker 2.0
Papers: Single-cell RNA sequencing reveals the heterogeneity of liver-resident immune cells in human. Cell discovery 2020 (PMID 32351704)
Tissue: Spleen
Condition: normal

Marker genes (9):
- ARID5B (AT-rich interaction domain 5B): experiment (PMID 32351704)
- IL2RA (interleukin 2 receptor subunit alpha): experiment (PMID 32351704)
- CORO1B (coronin 1B): experiment (PMID 32351704)
- GBP2 (guanylate binding protein 2): experiment (PMID 32351704)
- FOXP3 (forkhead box P3): experiment (PMID 32351704)
- ICA1 (islet cell autoantigen 1): experiment (PMID 32351704)
- RTKN2 (rhotekin 2): experiment (PMID 32351704)
- CTLA4 (cytotoxic T-lymphocyte associated protein 4): experiment (PMID 32351704)
- FANK1 (fibronectin type III and ankyrin repeat domains 1): experiment (PMID 32351704)
